BCAR3 (Homo sapiens): relations recorded in curated interaction databases

BCAR3 interacts with ABL1 (BioGRID) [PMID 36736316]; ABL2 (BioGRID) [PMID 36736316]; ACLY (IntAct) [PMID 17353931]; ACTR2 (IntAct) [PMID 17353931]; AGR3 (IntAct/BioGRID) [PMID 25640309]; AHCY (IntAct) [PMID 17353931]; ANXA2 (IntAct) [PMID 17353931]; AP1M1 (IntAct/BioGRID) [PMID 32296183]; APP (BioGRID) [PMID 21832049]; ARFGAP2 (BioGRID) [PMID 33961781]; ATAD2 (IntAct/BioGRID) [PMID 25640309]; BAP1 (IntAct/BioGRID) [PMID 25640309]; BCAR1 (IntAct/DIP/BioGRID) [PMID 12517963, 22081014, 28514442, 33961781, 35271311]; BEX1 (IntAct/BioGRID) [PMID 25640309]; BEX2 (IntAct/BioGRID) [PMID 25640309]; CASZ1 (IntAct/BioGRID) [PMID 25640309]; CCDC25 (BioGRID) [PMID 33961781]; CCDC57 (IntAct/BioGRID) [PMID 32296183]; CCL5 (IntAct/BioGRID) [PMID 25640309]; CREB1 (BioGRID) [PMID 33961781]; CRK (IntAct/BioGRID) [PMID 31980649]; CST6 (IntAct/BioGRID) [PMID 25640309]; CTPS1 (IntAct) [PMID 17353931]; DEFA5 (IntAct/BioGRID) [PMID 28514442, 33961781]; DKK3 (IntAct/BioGRID) [PMID 25640309].
BCAR3 interacts with EEF1D (IntAct) [PMID 17353931]; EGFR (IntAct/BioGRID) [PMID 15657067, 22973453]; EPSTI1 (IntAct/BioGRID) [PMID 25640309]; ERBB2 (IntAct/BioGRID) [PMID 16273093]; ERBB3 (IntAct/BioGRID) [PMID 16273093, 22973453]; ERBB4 (BioGRID) [PMID 22973453]; ERRFI1 (IntAct/BioGRID) [PMID 25640309]; FUS (IntAct) [PMID 17353931, 32814053]; GAB1 (IntAct/BioGRID) [PMID 24728074]; GAS8 (IntAct/BioGRID) [PMID 32296183]; GAST (IntAct/BioGRID) [PMID 28514442, 33961781]; GLCE (IntAct/BioGRID) [PMID 25640309]; GOT2 (IntAct) [PMID 17353931]; GREB1 (IntAct/BioGRID) [PMID 25640309]; GSPT1 (IntAct) [PMID 17353931]; GTSE1 (BioGRID) [PMID 33961781]; HADHA (IntAct) [PMID 17353931]; HOXC6 (IntAct/BioGRID) [PMID 25640309]; IARS1 (BioGRID) [PMID 17353931]; IMPDH2 (IntAct/BioGRID) [PMID 17353931]; IRS1 (IntAct/BioGRID) [PMID 25814554]; KHSRP (IntAct) [PMID 17353931]; KIF14 (BioGRID) [PMID 31586073]; KIF5B (IntAct) [PMID 17353931]; KIT (IntAct/BioGRID) [PMID 24728074].
BCAR3 interacts with KPNA1 (IntAct/BioGRID) [PMID 21988832]; LMNB1 (IntAct) [PMID 17353931]; LRRC59 (IntAct) [PMID 17353931]; MET (IntAct/BioGRID) [PMID 24728074]; MTA3 (IntAct/BioGRID) [PMID 25640309]; MYO18A (BioGRID) [PMID 33961781]; NASP (IntAct) [PMID 17353931]; NEDD9 (IntAct/BioGRID/HPRD) [PMID 12517963, 25416956, 28514442, 33961781]; NOSIP (IntAct) [PMID 17353931]; NSD3 (IntAct/BioGRID) [PMID 25640309]; OSGIN1 (IntAct/BioGRID) [PMID 25640309, 32296183]; PABPC1 (IntAct/BioGRID) [PMID 17353931]; PCBP1 (IntAct) [PMID 17353931]; PCDHB16 (BioGRID) [PMID 33961781]; PDLIM2 (IntAct/BioGRID) [PMID 25640309]; PFAS (IntAct) [PMID 17353931]; PFKP (IntAct) [PMID 17353931]; PPP2R1A (IntAct) [PMID 17353931]; PRDM14 (IntAct/BioGRID) [PMID 25640309]; PSMA2 (IntAct) [PMID 17353931]; PSMC3IP (IntAct/BioGRID) [PMID 25640309]; PSMD1 (IntAct) [PMID 17353931]; PSMD2 (IntAct) [PMID 17353931]; PXN (BioGRID) [PMID 34079125]; RCC1 (IntAct) [PMID 17353931].
BCAR3 interacts with RIOK2 (BioGRID) [PMID 33961781]; RPL23A (IntAct) [PMID 17353931]; RPL3 (IntAct) [PMID 17353931]; RPRD1A (IntAct/BioGRID) [PMID 21988832]; RPS29 (IntAct) [PMID 17353931]; RTN3 (IntAct) [PMID 17353931]; RUVBL1 (IntAct) [PMID 17353931]; SERBP1 (IntAct) [PMID 17353931]; SERPINB5 (IntAct/BioGRID) [PMID 25640309]; SET (IntAct) [PMID 17353931]; TARS1 (IntAct/BioGRID) [PMID 17353931]; TET2 (BioGRID) [PMID 29735542]; THRSP (IntAct/BioGRID) [PMID 25640309]; TMED10 (IntAct) [PMID 17353931]; TPM3 (IntAct) [PMID 17353931]; TRIM25 (BioGRID) [PMID 29117863]; TRIM28 (IntAct) [PMID 17353931]; TRIM67 (BioGRID) [PMID 36215168]; TSN (IntAct) [PMID 17353931]; UBASH3A (IntAct/BioGRID) [PMID 32296183]; UBE2A (BioGRID) [PMID 33961781]; VCP (IntAct) [PMID 17353931]; VIRMA (BioGRID) [PMID 29507755]; VPS45 (IntAct/BioGRID) [PMID 25640309].